SGCA (Homo sapiens): relations recorded in curated interaction databases

SGCA interacts with ABCB6 (BioGRID) [PMID 33961781]; ACP2 (IntAct/BioGRID) [PMID 26186194, 28514442]; ACSL1 (BioGRID) [PMID 33961781]; ACVR1B (BioGRID) [PMID 33961781]; ADAM9 (BioGRID) [PMID 33961781]; ADGRE5 (BioGRID) [PMID 33961781]; AGPAT2 (BioGRID) [PMID 33961781]; AHCTF1 (BioGRID) [PMID 33961781]; ALG11 (BioGRID) [PMID 33961781]; APLP2 (BioGRID) [PMID 33961781]; ARFGEF1 (BioGRID) [PMID 33961781]; ARFGEF2 (BioGRID) [PMID 33961781]; ATP1A3 (BioGRID) [PMID 33961781]; ATP2C1 (BioGRID) [PMID 33961781]; B3GAT3 (BioGRID) [PMID 33961781]; BGN (BioGRID) [PMID 10684260]; BSCL2 (BioGRID) [PMID 33961781]; CDH1 (BioGRID) [PMID 33961781]; CDS2 (BioGRID) [PMID 33961781]; CMTM6 (BioGRID) [PMID 33961781]; CTPS2 (BioGRID) [PMID 33961781]; DAD1 (IntAct/BioGRID) [PMID 26186194, 28514442, 33961781]; DAG1 (BioGRID) [PMID 33961781]; DAGLB (BioGRID) [PMID 33961781]; DDR1 (BioGRID) [PMID 33961781].
SGCA interacts with DNAJC11 (BioGRID) [PMID 33961781]; DNM2 (BioGRID) [PMID 33961781]; DOCK5 (BioGRID) [PMID 33961781]; DTNA (HPRD) [PMID 10767327]; EPHA1 (BioGRID) [PMID 33961781]; F2RL1 (BioGRID) [PMID 33961781]; FAM171A2 (BioGRID) [PMID 33961781]; FASTKD5 (BioGRID) [PMID 33961781]; FN1 (IntAct/BioGRID) [PMID 23414517]; FSTL1 (IntAct/BioGRID) [PMID 23414517, 26186194, 28514442]; GGCX (BioGRID) [PMID 33961781]; GLT8D1 (BioGRID) [PMID 33961781]; GPR107 (BioGRID) [PMID 33961781]; GPR180 (IntAct/BioGRID) [PMID 26186194, 28514442, 33961781]; HEATR1 (BioGRID) [PMID 33961781]; HIP1R (BioGRID) [PMID 33961781]; HLA-F (BioGRID) [PMID 33961781]; HSPA13 (BioGRID) [PMID 33961781]; INTS4 (BioGRID) [PMID 33961781]; INTS5 (BioGRID) [PMID 33961781]; ITFG1 (BioGRID) [PMID 33961781]; ITGB1BP2 (IntAct/BioGRID) [PMID 23414517]; ITM2B (BioGRID) [PMID 33961781]; KCNN4 (BioGRID) [PMID 33961781]; LEMD2 (BioGRID) [PMID 26186194].
SGCA interacts with LEMD3 (IntAct/BioGRID) [PMID 26186194, 28514442, 33961781]; LGR4 (IntAct/BioGRID) [PMID 28514442]; LPAR2 (BioGRID) [PMID 33961781]; LRFN1 (BioGRID) [PMID 33961781]; MAGT1 (BioGRID) [PMID 33961781]; MBOAT7 (BioGRID) [PMID 33961781]; MED23 (BioGRID) [PMID 26186194]; MGST3 (BioGRID) [PMID 33961781]; MICA (BioGRID) [PMID 33961781]; MROH1 (BioGRID) [PMID 33961781]; MSMO1 (BioGRID) [PMID 33961781]; MYADM (BioGRID) [PMID 33961781]; MYO19 (BioGRID) [PMID 33961781]; NIN (BioGRID) [PMID 33961781]; NMU (BioGRID) [PMID 33961781]; PCDH1 (BioGRID) [PMID 33961781]; PEX3 (BioGRID) [PMID 33961781]; PIGT (BioGRID) [PMID 33961781]; PRSS8 (BioGRID) [PMID 33961781]; PTPRF (BioGRID) [PMID 33961781]; PTPRS (BioGRID) [PMID 33961781]; PTPRU (IntAct/BioGRID) [PMID 26186194, 28514442, 33961781]; RAD23A (IntAct) [PMID 32814053]; RNF149 (BioGRID) [PMID 33961781]; RNF213 (BioGRID) [PMID 33961781].
SGCA interacts with RPN2 (BioGRID) [PMID 33961781]; RTN2 (BioGRID) [PMID 33961781]; SCAMP3 (BioGRID) [PMID 33961781]; SERPINH1 (IntAct) [PMID 32814053]; SFXN2 (BioGRID) [PMID 33961781]; SGCB (HPRD) [PMID 10767327, 10993904, 11747090]; SGCD (HPRD) [PMID 9864373, 10767327, 10993904]; SGCE (HPRD) [PMID 10993904]; SGCG (HPRD) [PMID 10767327, 10993904]; SGTA (IntAct/BioGRID) [PMID 21516116, 25416956, 25910212, 26871637, 32296183]; SGTB (IntAct/BioGRID) [PMID 32296183]; SLC25A17 (BioGRID) [PMID 26186194]; SLC25A19 (BioGRID) [PMID 33961781]; SLC25A33 (BioGRID) [PMID 33961781]; SLC25A4 (BioGRID) [PMID 33961781]; SLC35E1 (BioGRID) [PMID 33961781]; SLC38A10 (BioGRID) [PMID 33961781]; SLC7A11 (BioGRID) [PMID 33961781]; SLX9 (BioGRID) [PMID 33961781]; SMPD4 (BioGRID) [PMID 33961781]; SORT1 (BioGRID) [PMID 33961781]; SSPN (HPRD) [PMID 10767327]; STARD3 (BioGRID) [PMID 33961781]; STX10 (BioGRID) [PMID 33961781]; TAF1 (IntAct/BioGRID) [PMID 23414517].
SGCA interacts with TGFBR2 (IntAct) [PMID 32814053]; THEM6 (BioGRID) [PMID 33961781]; TLCD3A (BioGRID) [PMID 33961781]; TM9SF4 (BioGRID) [PMID 33961781]; TMC6 (BioGRID) [PMID 33961781]; TMEM131L (BioGRID) [PMID 33961781]; TMEM30A (BioGRID) [PMID 33961781]; TMEM59 (BioGRID) [PMID 33961781]; TMEM59L (BioGRID) [PMID 33961781]; TNFSF9 (BioGRID) [PMID 33961781]; UBE3C (BioGRID) [PMID 33961781]; UFSP2 (BioGRID) [PMID 33961781]; XPO5 (BioGRID) [PMID 33961781].
SGCA is in a complex with DAG1 (IntAct) [PMID 14681455, 19899002, 29068540]; DMD (IntAct) [PMID 14681455, 19899002, 29068540]; DTNA (IntAct) [PMID 14681455, 19899002, 29068540]; DTNB (IntAct) [PMID 14681455, 19899002, 29068540]; SGCB (IntAct/CORUM) [PMID 10189375, 14681455, 19899002, 29068540]; SGCD (IntAct/CORUM) [PMID 10189375, 14681455, 19899002, 29068540]; SGCG (IntAct/CORUM) [PMID 10189375, 14681455, 19899002, 29068540]; SNTA1 (IntAct) [PMID 14681455, 19899002, 29068540]; SNTB1 (IntAct) [PMID 14681455, 19899002, 29068540]; SSPN (IntAct/CORUM) [PMID 10189375, 14681455, 19899002, 29068540]; UTRN (IntAct) [PMID 14681455, 19899002, 29068540].